Organism: Mus musculus
Source: singleCellBase
Tissue: Breast

Markers, PMID 31611701 (4):
Batf3, Cd209a, Clec10a, Ly75

Cell type: Dendritic cells, Breast
Papers: Multiplexed activation of endogenous genes by CRISPRa elicits potent anti-tumor immunity
